# RNF2-18974828-MESC-MOUSE

Organism: Mus musculus (genes given as human orthologs)
Source: Harmonizome dataset ChEA Transcription Factor Binding Site Profiles
Set type: transcription factor binding site profile
Association: gene-transcription factor binding site profile associations from low-throughput or high-throughput transcription factor functional studies
Measurement: association by data aggregation

Genes (1261):
ABCA3, ABCG4, ABHD15, ABTB2, ABTB3, ACKR1, ACVRL1, ADAM11, ADAM12, ADAM30, ADAMTS1, ADAMTS15, ADAMTS19, ADAMTS2, ADAMTS3, ADAMTS5, ADAMTS7, ADAMTS8, ADCY1, ADCY5, ADCY8, ADCY9, ADGRA2, ADGRB1, ADGRB2,
ADGRL3, ADM, ADORA1, ADRA1A, ADRA1D, ADRA2A, ADRA2B, ADRA2C, ADRB1, AEBP1, AFF3, AFG3L2, AGAP2, AGPAT1, AHSG, AIF1L, AJM1, AK5, ALDH1A2, ALDH1A3, ALX3, ALX4, AMER2, ANKRD33B, ANKRD34A,
ANKRD34B, ANKRD63, ANO1, ANTXR2, AOX1, APLN, APOA1, APOA4, APOBEC4, APOF, APP, APPBP2, AQP5, AR, ARG2, ARHGAP10, ARHGAP20, ARHGEF17, ARHGEF26, ARHGEF28, ARHGEF40, ARID3C, ARSB, ARSI, ASAH1,
ASCL1, ASCL2, ASIC2, ASPNAT, ASTN2, ATOH1, ATOH8, ATP11A, ATP1A3, ATP2B3, ATP5F1C, ATP8B1, ATXN1, AUTS2, AVPR1A, B3GAT2, B4GALNT1, B4GALNT2, BACE2, BACH2, BAHD1, BARHL2, BARX1, BARX2, BCAN,
BCL11A, BCL11B, BCL2, BCL2L11, BCOR, BCORL1, BDNF, BHLHA9, BHLHE22, BHLHE23, BHLHE40, BHLHE41, BICC1, BIN1, BMI1, BMP1, BMP2, BMP3, BMP4, BMP6, BMP7, BMPER, BNC1, BOC, BRMS1L,
BRSK2, C11orf87, C12orf56, C1orf115, C1QL1, C1QL2, C1QL3, C1QL4, C3orf70, C9orf50, CA2, CA7, CABLES1, CACHD1, CACNA1E, CACNA1G, CACNA1H, CACNA1I, CACNA2D2, CACNA2D3, CACNB2, CACNB4, CACNG4, CADM2, CADM3,
CALCR, CALHM1, CALN1, CAMK1D, CAMK2D, CAMK2N1, CAMK4, CAMKK1, CAPN2, CASKIN1, CASP7, CAVIN1, CAVIN3, CBLN1, CBX4, CBX8, CCBE1, CCDC177, CCND2, CCNO, CCPG1, CCR10, CCR9, CD24, CD244,
CD83, CDC50B, CDH11, CDH2, CDH22, CDH3, CDH4, CDH8, CDK14, CDK5R2, CDKN1C, CDKN2A, CDKN2C, CDS1, CDX2, CEBPA, CELF4, CERK, CERS1, CGAS, CHD3, CHRD, CHRM3, CHRNA5, CHST15,
CHST2, CHST7, CHST8, CHSY3, CILP2, CITED1, CITED4, CLCC1, CLCF1, CLDN11, CLDN23, CLDN3, CLIC6, CLSTN1, CLSTN2, CNIH3, CNPPD1, CNTNAP1, COCH, COL12A1, COL13A1, COL14A1, COL15A1, COL25A1, COL26A1,
COL27A1, COL2A1, COL4A1, COL4A2, COLEC12, COLGALT2, COMMD3, COMP, CPEB1, CPEB2, CPED1, CPNE7, CR2, CRABP1, CRHR1, CRLF1, CRTC3, CRYBA2, CSGALNACT1, CSMD1, CTDSPL, CTIF, CTNND2, CXCL12, CXCL14,
CXCR4, CXXC4, CYP19A1, CYP1B1, CYP24A1, CYP26A1, CYP27B1, DACH1, DBX1, DCBLD1, DENND11, DGAT2, DGKG, DHH, DHRS3, DIO3, DIPK1C, DISC1, DKK2, DLGAP2, DLK1, DLK2, DLL1, DLL4, DLX1,
DLX2, DLX3, DLX4, DLX5, DMBX1, DMRT1, DMRT2, DMRT3, DMRTA2, DNAJA4, DOC2B, DOP1B, DPF3, DPP10, DPYSL4, DPYSL5, DRGX, DSCAML1, DUOX2, DUOXA2, DUSP2, DUSP26, DUSP4, EBF1, EBF2,
EBF3, EBF4, ECEL1, EDIL3, EDN1, EFHD1, EFNA3, EFNA5, EFNB2, EFR3B, EFS, EGFLAM, EGLN1, EGLN3, EGR2, EGR3, EGR4, EIF4G3, ELFN1, ELFN2, ELOVL4, EMID1, EMILIN2, EMILIN3, EMX1,
EMX2, EN1, EN2, ENPP1, EOMES, EPHA10, EPHA4, EPHA5, EPHA6, EPHA7, EPHB1, EPHX3, EPHX4, ESR2, ESRP1, ESRRB, ESX1, ETS1, EVA1A, EVA1C, EVX1, EVX2, EXTL1, EYA4, FADS3,
FADS6, FAM110C, FAM114A1, FAM131B, FAM163A, FAM181B, FAM217B, FAM78A, FAT4, FBN1, FBN2, FBXO32, FDPS, FEV, FEZF2, FFAR4, FGF12, FGF16, FGF19, FGF20, FGF3, FGF5, FGF8, FGF9, FGFR2,
FGFR3, FHDC1, FIBCD1, FJX1, FLI1, FLNC, FLRT2, FLT1, FLT3, FOSL2, FOXA1, FOXA2, FOXB1, FOXB2, FOXC1, FOXC2, FOXD1, FOXD2, FOXD3, FOXD4, FOXE1, FOXE3, FOXF1, FOXF2, FOXG1,
FOXL1, FOXL2, FOXO6, FOXP2, FOXQ1, FRAS1, FREM2, FRZB, FST, FSTL4, FUT4, FXYD1, FZD1, FZD10, FZD2, FZD4, FZD8, GAB2, GABBR2, GABRA1, GABRA5, GAD1, GAD2, GADD45G, GALNT12,
GALNT14, GALNT16, GALNT17, GALNT3, GALNT6, GALR1, GAS1, GAS6, GATA2, GATA3, GATA4, GATA5, GATA6, GBX1, GDF10, GDF6, GDF7, GDNF, GDPD5, GFI1, GFOD1, GFRA1, GFRA2, GFRA4, GHSR,
GLIS1, GLIS3, GNAL, GNAS, GOLIM4, GP1BB, GPAT3, GPC1, GPC3, GPC6, GPR150, GPR176, GPR27, GPR50, GPR88, GPRC5B, GPRC5C, GRAMD1B, GRB10, GRB14, GREM1, GRHL2, GRID1, GRIK1, GRIK3,
GRIN2B, GRIN2C, GRIP1, GRM1, GRM7, GRM8, GRP, GSC, GSX1, GSX2, HAND1, HAND2, HAPLN4, HAS2, HCN4, HCRTR1, HDGFL3, HEG1, HELT, HES2, HES5, HES7, HEY1, HHIP, HIC1,
HIVEP2, HLA-DQB1, HLF, HLX, HMGA2, HMX1, HMX2, HMX3, HNF1B, HOMER2, HOXA10, HOXA11, HOXA13, HOXA2, HOXA3, HOXA5, HOXA6, HOXA7, HOXA9, HOXB1, HOXB13, HOXB2, HOXB3, HOXB4, HOXB5,
HOXB6, HOXB7, HOXB8, HOXB9, HOXC10, HOXC11, HOXC12, HOXC13, HOXC4, HOXC5, HOXC6, HOXC8, HOXC9, HOXD10, HOXD11, HOXD12, HOXD13, HOXD3, HOXD8, HOXD9, HPCAL4, HPSE, HR, HRH3, HRK,
HS3ST2, HS3ST3A1, HS3ST3B1, HS3ST5, HS6ST2, HS6ST3, HSF4, HSPA2, HTR1A, HTR1B, HTR6, HTRA1, HTRA4, ICMT, ID3, ID4, IER5, IGDCC3, IGF2, IGF2BP2, IGF2BP3, IGFBP5, IGFBPL1, IGSF21, IGSF23,
IHH, IKZF3, IL15RA, IL6R, INA, INHBB, INKA1, INKA2, INSM1, INSM2, INTS7, IRF2, IRF5, IRF8, IRS1, IRS4, IRX1, IRX2, IRX3, IRX4, IRX5, IRX6, ISL2, ISLR2, ITGB1,
ITLN1, ITPKA, ITPKB, JAG1, JAZF1, JPH1, JPH3, JUN, KAZALD1, KBTBD12, KCNA1, KCNA2, KCNA6, KCNC2, KCNC4, KCND3, KCNG3, KCNJ4, KCNK1, KCNK12, KCNK13, KCNK15, KCNK2, KCNK4, KCNK9,
KCNMA1, KCNQ1, KCNS3, KCTD1, KCTD12, KCTD8, KDR, KIAA1549L, KIF17, KIF1A, KIF21B, KIF26B, KIN, KIRREL3, KITLG, KL, KLHDC1, KLHDC8A, KLHL14, KLRG2, KREMEN2, L3MBTL3, LAMP5, LARP1B, LATS2,
LBH, LBX1, LBX2, LCN9, LEF1, LFNG, LGALS7, LGR5, LHFPL3, LHX1, LHX2, LHX5, LHX6, LHX8, LHX9, LIMCH1, LIN7A, LIPG, LMF2, LMO2, LMX1A, LMX1B, LONRF3, LOX, LPAR3,
LPGAT1, LPL, LRAT, LRATD1, LRFN5, LRIG1, LRP2, LRRC7, LRRC75B, LRRK1, LRRN2, LRRN4, LRRTM1, LRSAM1, LTBP2, LTK, LYN, LYPD1, LYPD6B, MAB21L1, MAF, MAFA, MAFB, MAP3K21, MAP6,
MAPK11, MAPK12, MAPK9, MAPT, MC4R, MCAM, MCIDAS, MDGA1, MDGA2, MECOM, MEGF11, MEIS1, MEOX2, MESP1, METRNL, MFSD2A, MGLL, MICU2, MIXL1, MKX, MLLT3, MMP15, MMP16, MMP27, MN1,
MNX1, MPP3, MSC, MSX1, MSX2, MXI1, MYB, MYCL, MYH8, MYO5B, MYRIP, NAGS, NALF2, NBL1, NCALD, NCAM1, NCS1, NDNF, NEBL, NECAB2, NEFL, NEFM, NEGR1, NELL1, NELL2,
NES, NEUROD2, NEUROG1, NEUROG2, NEUROG3, NEXN, NFATC1, NFIA, NFIC, NFIL3, NFIX, NGEF, NHLH2, NIBAN2, NIN, NIPAL4, NKD1, NKX1-2, NKX2-1, NKX2-2, NKX2-3, NKX2-4, NKX2-5, NKX2-8, NKX3-1,
NKX3-2, NKX6-1, NKX6-2, NMNAT2, NOG, NOL4, NOTCH1, NOTUM, NPAS1, NPAS2, NPAS3, NPFFR2, NPHS2, NPNT, NPR1, NPR2, NPR3, NPTX1, NPY, NR2E1, NR2F1, NR2F2, NR4A2, NR5A1, NRCAM,
NRG3, NRGN, NRK, NRN1, NRP1, NRP2, NRXN2, NSG1, NT5E, NTN1, NTN4, NTNG1, NTRK2, NTRK3, NXPH1, OCLN, OLFM2, OLIG1, OLIG2, OLIG3, ONECUT1, ONECUT2, ONECUT3, OPRD1, OSBPL6,
OSR1, OSR2, OTOP1, OTP, OTX1, OTX2, OVOL1, OVOL2, OXTR, P2RY1, P4HA2, PAG1, PANX2, PAPPA, PAQR9, PARP12, PARP8, PAX1, PAX2, PAX3, PAX6, PAX7, PAX8, PAX9, PBX3,
PCDH1, PCDH10, PCDH11X, PCDH17, PCDH18, PCDH7, PCDH8, PCDHAC2, PDE10A, PDE3A, PDE3B, PDE4A, PDE8A, PDGFB, PDGFRA, PDLIM2, PENK, PFDN4, PGR, PHLDB1, PHOX2A, PHOX2B, PHTF2, PITPNM3, PITX1,
PITX2, PITX3, PKDCC, PKNOX2, PKP1, PLAAT5, PLAU, PLEKHA2, PLEKHH3, PLEKHO1, PLK5, PLLP, PLXNA4, PLXNC1, PLXND1, PODXL, POPDC3, POU3F1, POU3F2, POU3F3, POU4F2, POU4F3, PPARGC1B, PPM1E, PPM1H,
PPM1L, PPM1M, PPME1, PPP1R1B, PPP1R3B, PPP1R9B, PPP2R2C, PRAG1, PRAP1, PRDM13, PRDM14, PRDM16, PRDM6, PRICKLE1, PRIMA1, PRKAG2, PRKCE, PRKCH, PRKG1, PRKG2, PROK2, PROKR2, PROM1, PROX1, PRR15,
PRR18, PRRX1, PRSS12, PRSS23, PRSS3, PSTPIP2, PTF1A, PTGER3, PTGER4, PTH1R, PTHLH, PTPN14, PTPN18, PTPN5, PTPRM, PTPRT, PTPRU, PTPRZ1, PTRH2, PXDC1, PXT1, RAB20, RAB3A, RAB5IF, RAB6B,
RAI1, RASGRF1, RASL10A, RASL10B, RASSF10, RASSF2, RAX, RBFOX1, RCC1, RCSD1, RELN, RET, RETSAT, RFTN1, RFX4, RGL3, RGMA, RGS10, RGS17, RGS20, RGS6, RGS7BP, RGS9BP, RHBDL3, RHOBTB1,
RIMS4, RIPK2, RIPK4, RIPPLY3, RND1, RNF150, RNF220, RORA, RPRML, RRAGD, RREB1, RRP1B, RSPO1, RSPO2, RTN1, RTN4R, RTN4RL1, RTN4RL2, RUMY1, RUNX1, RXFP3, RYR2, S1PR5, SALL3, SAMD4A,
SAMD5, SATB2, SCARF2, SCN4B, SCN5A, SCN7A, SCRT1, SCUBE2, SCYL1, SDC1, SDK2, SEL1L3, SEMA3F, SEMA5A, SEMA5B, SEMA6A, SEMA6D, SENP1, SEPTIN5, SERTM1, SETD7, SEZ6, SEZ6L, SFMBT2, SFRP1,
SFRP2, SFRP5, SGPP1, SGPP2, SH3PXD2A, SH3RF3, SHANK3, SHC3, SHC4, SHCBP1L, SHE, SHH, SHISA2, SHISA3, SHISA6, SHOX2, SHROOM1, SIAH2, SIDT1, SIM1, SIM2, SIRPA, SIX1, SIX2, SIX3,
SIX6, SKIDA1, SKOR1, SLC16A2, SLC16A9, SLC1A2, SLC22A23, SLC24A2, SLC24A4, SLC2A10, SLC30A10, SLC30A3, SLC35D3, SLC39A8, SLC43A1, SLC4A4, SLC5A1, SLC6A20, SLC6A4, SLC6A5, SLC7A8, SLC9A2, SLC9A5, SLIT2, SLITRK2,
SMAD6, SMARCA2, SMARCD3, SMO, SMOC2, SNAP91, SNPH, SNTB1, SNTG1, SOBP, SOCS1, SORBS1, SORCS3, SOWAHA, SOWAHB, SOX1, SOX11, SOX13, SOX17, SOX18, SOX21, SOX3, SOX4, SOX7, SOX8,
SOX9, SP5, SP8, SP9, SPATS2L, SPHK1, SPOCK1, SPOCK3, SPON1, SPSB1, SPSB4, SRD5A2, SRMS, SRSF10, SSBP2, SSTR1, ST3GAL1, ST8SIA1, ST8SIA2, ST8SIA6, STAC2, STK32A, STK32C, STK39, STRIP2,
STXBP5, STXBP6, SVEP1, SYNM, SYPL2, SYT12, SYT6, TACO1, TACSTD2, TBC1D1, TBC1D4, TBR1, TBX1, TBX15, TBX18, TBX2, TBX20, TBX21, TBX4, TBXT, TDRD6, TENM4, TERB1, TESC, TFAP2A,
TFAP2B, TFAP2C, TFAP2D, TFAP2E, TGFB1, TGFB2, TGFBR2, TGFBR3, THBD, THPO, TIFA, TLCD4, TLL1, TLX1, TLX2, TLX3, TMCC3, TMEM108, TMEM121B, TMEM132D, TMEM132E, TMEM151A, TMEM163, TMEM178A, TMEM179,
TMEM181, TMEM215, TMEM229A, TMEM267, TMTC1, TNFAIP2, TNFSF9, TNRC18, TNXB, TOX, TP73, TPM1, TRAF4, TRIB2, TRIL, TRIM47, TRIM9, TSC22D3, TSHZ1, TSHZ3, TTC7A, TUBG2, TUBGCP4, TULP1, TWF1,
TWIST2, UCN, UGT1A1, UNC5B, UNC5C, UNC5D, UNCX, USP44, UST, VASH2, VAX1, VAX2, VCAN, VGF, VGLL2, VLDLR, VSTM2A, VSTM2B, VSX2, VWC2, WDR86, WNK2, WNT1, WNT10A, WNT10B,
WNT11, WNT2B, WNT3, WNT3A, WNT5A, WNT6, WNT7A, WNT7B, WNT9A, WNT9B, WRAP73, WT1, XRCC5, ZBTB16, ZBTB24, ZBTB46, ZBTB7C, ZC3HAV1, ZCWPW1, ZDHHC14, ZFHX4, ZFPM1, ZFPM2, ZHX1, ZHX2,
ZIC1, ZIC2, ZIC5, ZNF280D, ZNF467, ZNF503, ZNF521, ZNF536, ZNF579, ZNHIT3, ZNRF4

Study: PMID:18974828
